Organism: Homo sapiens
Source: Enrichr library Enrichr Submissions TF-Gene Coocurrence
Set type: genes that most often occur with a transcription factor in gene lists submitted by users
Resource: http://amp.pharm.mssm.edu/Enrichr

Genes (299):
SRRT, FADS1, ANKRD11, AKAP8L, DDX5, HNRNPU, PSAP, CHD4, HNRNPL, HNRNPH1, SRRM2, AHNAK, YWHAZ, ANXA2, CCT3, MKI67, MAP4K4, HCFC1, TPM1, ALDOA, ACTG1, GTPBP4, LDLR, JUN, SGK1,
NUDC, EIF3B, NOP2, PITRM1, SNAPC4, HSP90AB1, PTMA, PDPK1, STIP1, CTSB, IVNS1ABP, EPRS1, LY6E, BAZ1B, RTN4, SLC7A5, CCND1, POLR1B, HDAC1, MYH9, CLSTN1, SOAT2, TXNIP, KMT2B, LMNB1,
SLC20A1, LGALS1, NUCLEOLIN, PTBP1, LRIG1, HMGCS1, PIGU, UHRF1, HNRNPA2B1, PTP4A3, CXXC1, SAFB, HHAT, EHMT1, RBM6, MRPS12, MACROH2A1, NAP1L1, PABPC1, PUF60, SFPQ, MYADM, CUX1, TFRC, TRA2B,
ACLY, AKAP12, SLC38A2, HSP90B1, HNRNPF, DDR2, TRAF3, NOP58, KLF6, FYN, KHSRP, DNPEP, KLC1, OGT, CKB, CHD3, WSB1, DYNC1H1, JPT1, DUSP1, FOS, PNISR, SRSF6, FNBP4, ODC1,
MBNL1, UBTF, GNAS, EEF1D, TNS3, ZMYND8, ATP2A2, TRIO, TUBB, PKN1, HSPA8, MRTFA, RBMX, LUC7L, RBM14, DYNLL1, DPYSL2, NIPBL, EWSR1, CTNNA1, LASP1, EGR1, SERPINB8, CLPTM1L, SCRIB,
DDOST, PSMA7, RANGAP1, PRG2, SLTM, NCOR2, TCF25, CIRBP, MCM2, MCM6, NOL6, PLEC, CELSR1, CDKN1A, EIF4G1, MTA1, AKAP8, NFIB, NOP56, SRCAP, GAPDH, ALCAM, CFL1, HMGB2, RBM25,
HNRNPD, MLF2, CSRP1, NDRG1, ARID1A, TRIM8, FSCN1, TNPO2, KDM1A, KPNB1, PARP1, HOOK2, RANBP1, PXDN, TUBB2A, FASN, NAT10, HOOK1, CD81, NCOA3, MYBBP1A, FANCA, RBM5, FEM1C, NXF1,
WDR1, HSPH1, ITPR3, PRNP, HNRNPM, APP, MRPL41, SLC2A1, MFGE8, P4HB, TCERG1, TOP2A, MYC, MCM7, DDX21, SRSF5, AURKB, CSTB, PIGQ, TRIM28, ENC1, PKM, AGRN, ABCB1, DEK,
CEBPB, CCND2, SRSF3, ITM2C, CCNL2, ILF3, BRD2, TRIP13, TCOF1, BASP1, MRPS7, MAT2A, NPM1, SRSF1, POPDC1, MCM4, ZFP36L1, NOP14, SLC3A2, FLNB, CTPS1, LMNA, DDIT4, DNMT1, PPRC1,
DHX15, PRKCSH, ACTN4, SMARCA4, HSP90AA1, ASNS, BHLHE40, MCM3, BCLAF1, POLR2A, SRSF2, HNRNPUL1, STMN1, LRRFIP1, SRSF7, CSNK1E, ATF4, MARCKSL1, CBX3, ANAPC5, MACF1, NUP93, PRPF19, VIM, NASP,
POLR1G, BAZ1A, LUC7L3, CHD7, TIMP2, SMC4, CCNL1, TCF3, LDHA, ACOT7, CTDSP2, EZR, SMIM29, DIDO1, RBM39, GPI, HNRNPDL, HIRIP3, TPI1, SNRNP70, RRM2, ACTB, FLNA, WDR6, HNRNPAB,
CHEK2, CHD6, TUBA1B, PRC1, SF1, EEF2, CD44, SQSTM1, FTH1, NISCH, ARGLU1, ACIN1, CISD2, SF3B2, FUS, PNN, NAV1, EIF4A2, MATR3, CBX5, EHD1, ACTN1, INF2, COLEC11

Set: BRD9
